Organism: Homo sapiens
Source: Rat Genome Database disease ontology annotations
Evidence codes: IDA direct assay; ISO sequence orthology

Genes annotated directly (4):
- BTK (Bruton tyrosine kinase): treatment, ISO PMID:22228807
- CFD (complement factor D): ISO PMID:10605043
- CX3CR1 (C-X3-C motif chemokine receptor 1): ISO PMID:23470165
- FCGR2A (Fc gamma receptor IIa): treatment, IDA PMID:10762218

Disease: arthus reaction
A hypersensitivity reaction type III disease that is characterized by local vasculitis, has symptom pain, edema, hemorrhage, or necrosis, and has material basis in deposition of antigen-antibody immune complexes in vascular or serosal walls.
Identifier: DOID:1556
Synonyms: arthus phenomenon; arthus type urticaria
Parent terms: is a hypersensitivity reaction type III disease
